hypertrophic cardiomyopathy 25
Danio rerio, Alliance of Genome Resources disease annotations

A familial hypertrophic cardiomyopathy that has material basis in heterozygous mutation in the TCAP gene on chromosome 17q12.

Identifier: DOID:0110328
Synonyms: cardiomyopathy familial hypertrophic 25; CMH25
Parent terms: is a familial hypertrophic cardiomyopathy; is a dilated cardiomyopathy
Evidence codes: IEA electronic annotation

Associated genes (2):
- tcap (titin-cap (telethonin)): implicated via orthology, IEA based on TCAP (Hsa)
- zmp:0000000930 (zmp:0000000930): implicated via orthology, IEA based on TCAP (Hsa)
